spermatogenic failure 5
Danio rerio, Alliance of Genome Resources disease annotations

A spermatogenic failure that is characterized by autosomal recessive inheritance of large-headed, multiflagellar, polyploid spermatozoa that has material basis in mutation in the AURKC gene on chromosome 19q13.

Identifier: DOID:0070183
Synonyms: Infertility associated with multi-tailed spermatozoa and excessive deoxyribonucleic acid; infertility associated with multi-tailed spermatozoa and excessive DNA; infertility associated with multitailed spermatozoa and excessive DNA; macrocephalic sperm head syndrome; male infertility due to macrozoospermia; male infertility with large-headed, multiflagellar, polyploid spermatozoa
Parent terms: is a autosomal recessive disease; is a spermatogenic failure
Evidence codes: IEA electronic annotation

Associated genes (1):
- aurkb (aurora kinase B): implicated via orthology, IEA based on AURKC (Hsa)
